Organism: Mus musculus
Source: miEAA, GO Annotations mature

microRNAs (1):
mmu-miR-155-5p

microRNA set: cellular response to oxidised low-density lipoprotein particle stimulus (GO:0140052)
